GO term: glutamine synthetase activity
Species: Xenopus tropicalis
Database: Gene Ontology annotations
Description: Catalysis of the reaction: ATP + L-glutamate + NH4+ = ADP + H+ + L-glutamine + phosphate.
Identifier: GO:0004356
Synonyms: glutamate-ammonia ligase activity
Parent terms: is a ammonia ligase activity
Aspect: molecular function
Evidence codes: IBA biological aspect of ancestor; IEA electronic annotation

Genes annotated directly (3):
- LOC100498257 (glutamine synthetase): enables, IEA; IBA
- glull.1 (glutamate-ammonia ligase like 1): enables, IEA; IBA
- glull (glutamate-ammonia ligase like): enables, IEA; IBA

Shown not to apply (1):
- lgsn (lengsin, lens protein with glutamine synthetase domain): enables, IBA
